Urea Cycle Disorders, Inborn
Homo sapiens, DisGeNET, all sources

UMLS: C0154246
Class: Disease or Syndrome

Score 0.1 to 0.3 (1):
OTC

Score below 0.1, mostly text-mined (13):
ARG1, CPS1, ASL, ASS1, ARID4B, AFP, ALB, BDNF, PPARA, SLC25A15, PART1, SLC25A2, NAGS
